Pathway: Methylenetetrahydrofolate Reductase Deficiency (MTHFRD)
Species: Mus musculus
Database: SMPDB, Enrichment Map gene sets
Identifier: SMP0000340
Note: members projected from human orthologs

Genes (15):
Mtap, Cbs, Shmt1, Msrb2, Chdh, Il4i1, Mthfr, Mars1, Msrb3, Cth, Bhmt, Mat2b, Mat2a, Dnmt1, Srm
